Gene list: Enrichment analysis Protein involved in De Methylation
Species: Homo sapiens
Database: Enrichr library Enrichr Users Contributed Lists 2020
Set type: gene lists contributed by users
Resource: https://maayanlab.cloud/Enrichr

Genes (1280):
TBL1X, LAMB2, CARD11, LRRC18, POC5, MYOZ2, ZXDB, PAG1, SPPL3, BCOR, LCORL, AGTRAP, NCK2, ANAPC1, DCLK3, LDOC1, DICER1, PTPRU, RPL37, ACTR3, MIR29A, SNX30, HES1, NASP, RPLP1,
SLC2A13, YKT6, ZC3H12A, MYO6, LTA4H, UTP20, SIGLECL1, CEBPG, TSPYL2, GPR34, GLRA2, ARRDC3, LAMP2, FOXI3, GNG2, CCDC70, CYFIP2, PDE3A, IL31RA, DMD, EMB, ARC, STAM2, PRRX1, MMP9,
OTUD7A, ATP8B1, MIR346, NRBF2, HCLS1, VWF, GCGR, KDM6A, CASZ1, UFM1, SHROOM4, CD180, PHACTR2, MIR155, TTC21B, TMEM232, ARHGAP1, SLC25A3, LAT, RDH10, RPE65, LRIG1, CDS1, FMR1, TPK1,
LRRN3, LEMD2, DCUN1D4, HAUS1, POU3F4, SMS, ST7, GATA3, DOCK5, ATP1A1, CDK17, TMEM26, CACNA1D, C1QTNF9B, PCDH7, OXA1L, PEX26, NEUROD6, GKAP1, IQCJ, TRAM2, AMIGO2, NBAS, CACNA1A, SLC35B3,
WDR7, PPP2R3A, CDH3, LDB2, PGRMC2, ECE1, ALB, GFOD1, FHL2, ERBB4, ADCY1, TTC7B, RASGRF2, ANKRD33B, SYT1, IL20RB, ANKRD50, PRDM6, WFDC3, PTBP2, FNDC3B, NIPSNAP3A, SH2D4A, CXXC4, GCNT4,
LRRTM4, TNRC6A, F5, TRPM2, COG1, ANGPT4, DYNC1I1, RERE, EDNRB, MIR770, DAZAP1, ASAP1, ADAMTS16, DDX3Y, GSR, GNPTG, CSPG4, CCNJ, SCML2, LRRC38, PTGER3, PPP1R12A, PTGS2, HYDIN, MRPS9,
TMEM54, BET1, ANXA8L1, TCERG1, PIK3R1, SNORD123, RBM26, EMCN, KLF5, GALC, SH3BGRL2, UPRT, ERC1, NOL11, BMP2, CCDC90B, THUMPD2, HEXB, MAML3, BASP1, SDR39U1, DACH2, CCDC85A, SLITRK5, ESM1,
MBD2, FA2H, SIGLEC24P, SPOCK3, RNF17, MMP17, KRT6A, NAV3, PITX1, ACVR1C, OSGIN2, SNURF, P2RY12, IBTK, HHIPL1, MIR592, NTRK2, SLCO3A1, FTO, IL3RA, FGF14, GALNTL6, SH3GLB1, SPATA13, GALNT5,
INSM1, ZBTB17, ZSCAN20, PUM1, EGLN3, NTF3, SMAD7, SNX29, DAD1, CNTN1, ARHGAP26, SEC61B, NUDT10, MSTO1, LCAT, FAM193A, SLC25A17, GPR63, TMEM87A, SOX9, ITGAL, TXNDC8, PELI2, MARCKSL1, MIR214,
GNG12, DYNC2H1, KRT6B, SERPINB11, UBE2QL1, TRIO, CDH18, FRMD4B, KLHDC10, PCDH19, SYNE1, STT3B, TCF7L1, TECRL, GRIN2A, RNF144A, FAM53A, PTGDR, GPR149, TRIM62, ABCC4, CAV3, ARHGAP31, KLHL25, ALS2CL,
EYA4, HSPA4, SFRP1, MOGAT1, UNC5CL, DIO3OS, RAD18, CETN3, SCEL, HS3ST1, NFIC, LMBRD1, PCDH11X, TCF23, TTC39B, RAMP1, PLCL1, LRTM1, GSTA1, MYOT, SCAMP3, LIN28B, C1QTNF9, VMA22, GRIA1,
BRWD3, HBS1L, COL6A1, NRG1, ANKRD55, CACNA1H, KLHDC4, PHF3, R3HDML, HAND1, PRMT7, GALNT2, ARL15, RFX3, E2F8, FOXK1, TBCEL, PDZRN4, NEDD1, LYZL4, STAG1, FARP1, SMURF2, RBM11, IGFBP3,
TK2, ANO4, GJB6, SERPING1, PREX1, TTK, PROX1, PLCB2, RAP2A, DUSP6, GABRB1, RAB3GAP2, BAZ1A, SOX6, TLE3, MIR17, SLIT2, GRID1, HRH2, PDE8A, DEGS2, FRYL, B3GALNT1, P2RY2, CDH4,
GOLPH3, WDR19, HSBP1, MAOB, GNAL, IGSF11, SRY, GALNT11, DMPK, XCL2, STK24, NNMT, ARGLU1, EDA2R, NIPSNAP3B, MECOM, TRIM36, ZXDA, TSHZ2, RRP12, MRC2, EIF5A2, SLC7A14, DPF1, GPC5,
NVL, TBL1XR1, AUTS2, FBXW7, SFMBT1, FHL1, RBM10, RPAP3, GLRA1, QPCT, CKMT2, GOT1, SGMS2, RUNX2, CLN8, ATP10D, MAGEB1, LCP2, NAV2, ADARB2, UMPS, SLC7A9, IFNK, PDLIM5, ACTL7B,
DNAJC5B, PGBD2, RSPO1, NDST3, ANXA1, CNKSR2, ASTN2, DKK2, DOCK9, TTC28, SDCCAG8, GNS, EPHB1, GPR153, EIF4E3, BARD1, SLITRK3, RGS17, NGDN, TMPO, MRTO4, SGPP2, TSC22D2, PHEX, LRFN3,
GPM6A, MAPK9, RASL11A, NEO1, ARL5B, TNIK, ILF3, CDK12, OTP, CWF19L1, SLC35B4, ZFYVE21, F13A1, TMEM212, SLC15A5, UNC5B, RERGL, NR2F2, GCH1, MAP3K7, DCK, FABP9, ADAMTSL1, TTLL11, CSRNP3,
KRTAP7-1, KRT6C, EPHA6, ASNSD1, RAP1GAP2, FBXO34, IGSF5, MAP3K15, NRG3, PMEPA1, CBX4, NBEA, AMPH, PTGIS, AS3MT, ANKS1B, FOXN3, MANBAL, PDHX, IBSP, KCNK6, DLG1, CHD7, SALL3, USP28,
SEL1L, ATP10A, KCNJ2, MIR873, COXFA4, HACE1, CCDC141, DNM1L, EDIL3, PCSK9, PPP6C, MIR582, FSCB, GADD45A, RAPGEF4, UQCRC1, MAPRE1, CUTA, SOX8, GLT1D1, PRDM2, LRFN5, PDCD6IP, LUZP2, EDEM1,
SLC39A10, SOX2, CYP11A1, MTIF3, NDUFS4, IGF1R, TXNDC16, CNGA1, BEND3, NOS1, PABPC5, PBX1, CDC42BPA, SLC14A2, TMEM174, OMA1, HADHA, POLR2M, CYYR1, PTGER2, GRAMD1B, DUSP10, TATDN2, WDR72, HTR4,
PHKB, LAMA4, KLF12, EML1, CRIM1, PGBD1, SVEP1, FOXO1, CPSF6, NDUFA12, GRXCR1, KLHDC7A, MIR340, LIMK2, IRX4, SLC16A6, UGT1A3, KLF7, SP140, HEATR6, MBOAT1, DHX35, HLX, PDE11A, PRPS1L1,
PARD3B, PCDH15, NR5A2, MBP, GNAI1, GBP2, LMAN2L, ANK2, TOX, GABARAPL2, ATRX, ADAMTS2, CRY1, HAAO, TGFBR2, MPL, COL6A2, ST6GALNAC3, AKT3, CHRFAM7A, COL23A1, GNAT1, AGBL4, EFNA5, NXPH4,
KCNK9, MRPS30, HELT, ISX, HS3ST2, DIO2, GNPDA2, KIT, FGF18, ADRB1, CCNT1, ATXN1, ALG13, RFTN1, SEMA6A, KTN1, CYP4X1, SLC4A3, SPRED2, PLCG1, PRIM2, EDN1, AR, HEBP2, DCTN6,
COX18, AK7, TMEM71, CELF4, BHLHE41, CADM2, SACS, NR1I2, SLC6A11, DNAJC24, TTN, MYO1B, LIN52, KIF26B, RAD9B, AGPAT4, TCEAL5, DCT, TBX3, FAM149A, UQCRC2, ANKRD61, DDIT4L, ODF4, TMEM185B,
HNRNPR, SP140L, OAT, SLC1A6, SOX4, PDCD1, FOXQ1, SLC30A10, DUSP26, MID2, ACSL6, SAXO6, FSTL5, IPO8, FEZF2, SNX2, LHFPL2, STYX, RAPGEF6, TBX15, ULK4, GRHPR, CAMK4, BCAS1, HECTD1,
SOHLH2, ALPI, NDN, ZFP36L1, TUBA1C, EDA, OSTF1, ANXA10, SRGAP1, MIR802, CHRDL1, PRICKLE1, TM6SF1, RELA, GEMIN8, PIK3CB, STK32B, HAS3, PGLYRP3, EFR3A, CXCL12, GXYLT1, TRIM32, SDR9C7, GLIS3,
HRH1, TUSC3, PHGDH, JPH4, RHBDD1, MYCBP2, ICOS, XRCC3, PRR16, CACNA2D2, ID4, DPY19L2P2, TLR4, FN1, FBXO11, RAVER2, MYO16, L1TD1, TSLIG3C, TRIM52, NTN1, ACTRT1, B3GAT1, HRH4, IPO11,
BSPH1, ROPN1, CATSPERB, MFSD1, MIR218-2, CLRN1, PPARG, PSMC1, ABRA, SLC44A3, KCNT1, ADAT1, RAD21, SLC9A6, CDH12, NYX, NOG, NUCB2, SCAMP1, TCERG1L, CDH8, IQCK, CNTNAP1, DDX20, LDHAL6A,
PEX5L, NSMAF, GNAS, TERF2IP, ARSB, PCK1, CDH6, EFHD2, DPP10, JAG1, AHCYL2, RCAN2, AVPR1A, ZBTB10, GPR158, PRSS50, ATP1B3, MIR30B, NUAK1, MXD4, CDH11, TPST1, CCDC3, CCDC169-SOHLH2, PTCHD1,
VAV3, GAB4, SMAD5, BMPER, PDZD2, STIM2, OLA1, RAP1BL, LGR5, NKAIN1, HDAC4, TIMP2, DHRS2, MIR450B, ADAMTSL2, WDFY3, PRKCD, VTI1A, TIE1, CYP26A1, LRRC8C, DCN, CAMK2A, GNAQ, USP9Y,
BCL7A, FAT4, CYP20A1, ABCA12, GSTA2, ME3, NR2F1, TCEAL3, NUDT11, CORIN, GABRG3, RAB28, SOX13, ARL1, PTCD3, GGTA1, SAMSN1, RBM19, CEP68, ANO6, WDR11, CACNA2D3, SNX29P2, SCARB2, E2F3,
DPY19L2, CDKAL1, BSND, GRM8, ZFPM2, SERPINA5, BBX, STAT5A, GAB2, LSAMP, TMEM215, ATXN10, CCR4, RGMA, UFSP2, GRB14, FIG4, TTLL7, KLHL13, EYA1, NIPAL1, SLC30A5, ALPG, DST, THADA,
INTU, ARHGAP5, ANXA13, PAFAH1B1, TNIP3, WNT8B, SLC8A1, KCNJ16, CDC50A, KHDRBS2, DNM3, ONECUT2, TET3, SH3GL3, ARID4B, NELL2, MIR744, NRIP1, ATG4C, GSTA5, GABRB3, FGFR2, INSRR, GMPR, CHRNA9,
ASPN, MBTPS1, TAF4B, CREB5, TRO, NRXN1, DGKB, SEMA4D, CENPV, PIGH, UBE3A, SYDE2, SLC12A1, CACNG3, RYR1, MANEA, ADAM29, ANKHD1-EIF4EBP3, NLGN1, EIF3B, ZPLD1, PBRM1, LMTK1, SH3RF3, PDLIM3,
TNFRSF21, TTBK2, MIR335, POLR3A, CCNL1, RHBDL2, PFKP, LRCH2, GBP3, SEC61A1, SRD5A2, SETBP1, TBC1D2, DLGAP2, PCDHAC2, GRIK2, MOSPD2, MBL2, CDH10, DOCK8, KLF15, IVNS1ABP, SPATA18, EPHA4, CCDC6,
RTKN2, INHBA, MED13L, TRAF3IP2, WWOX, SOX5, IPMK, UGT1A4, EIF4G3, TERF1, B4GALT1, IL33R, MIR221, ADARB1, NRSN1, HSPA5, SLC12A2, KCNN2, RAP1B, DOK5, SPATA7, SRPX, SCN8A, NTM, PLAC9,
RAPH1, PMAIP1, PIP4K2A, TGFB2, OLFM4, PTPRD, PITX2, GSTA3, AK3, SMAD2, ITPR2, POLE4, SLC38A1, FRAS1, APP, SUCLG2, ISCU, DACH1, BCL10, TMEM114, CLIC6, ALLC, EOMES, SRBD1, ACTL6B,
RNF220, MME, KCTD3, BMP8B, LONRF2, TSHZ1, CDKN3, AGTPBP1, BFSP2, JAZF1, AADACL2, BHLHE23, OSBPL10, ZFHX3, ARHGAP18, RRAGC, PAX7, UBE2W, CHST2, LRIG3, GOT2, HMGA2, SH3PXD2B, CD83, SUV39H2,
BMP4, SRRM4, OCA2, CELF5, IPO5, TLR7, ARID5B, FRK, COQ7, GLYCAM1, TBL1Y, GUCY1A2, KIF13A, GRIP2, SARDH, CCDC148, PTH2R, WDR26, KY, KLRG1, BARHL2, BMP15, AZI2, BCL2L14, LHX8,
IL6ST, GPC6, RHOJ, FZD4, ADAM5, KCTD18, SH3BP4, PRKRA, ATOH7, CHRNA7, SLC22A15, WRN, SERPINH1, CSMD3, RASL11B, PDE4B, ST8SIA2, ENPEP, BBS9, SALL1, ZFP90, TAB2, BSX, CCDC60, PARP16,
LMX1A, JUN, PSD3, CDH19, S100G, ZBTB43, UGT1A5, RUNX1T1, TOM1L1, MEGF11, MAP4K4, CDC5L, SDK1, SUMF2, DDX60, NFE2L3, THAP1, ANXA8, BMP3, ANKRD33, PLS3, MITF, ANGPTL7, LAPTM4B, EIF4A3,
FGF13, AGRP, ASB9, MYZAP, EPHA7, IP6K2, PAXIP1, PYGO1, BCHE, PHIP, MEPE, OXGR1, LRRC36, GPSM1, MTF1, KCNK10, CTNNA3, MAP2K6, F7, EFHC2, SEPHS1, HS6ST3, MC2R, LCP1, PSMB2,
XCL1, SLC1A1, P2RY14, BCAT1, CYP2R1, GALNT10, TBX5, ITGA9, CLNK, MEX3C, API5, BARX1, RAP2B, PARP2, TMEM132C, LDHAL6B, IL20RA, ATXN7L1, GLRA3, RBM41, MYOM2, GBP1, FIGN, MDFIC, VWC2,
GLRB, TMEM47, NDST1, STEAP4, ADAM21, AGA, CDH9, AHDC1, SH2B2, NMBR, LPCAT1, LRRTM3, SDC1, ST8SIA4, SGK1, GCOM1, KCND2, DTL, HMG20A, PCDH11Y, TBCA, PEG10, CSF2RB, CDH7, EHMT1,
STK31, CCDC88C, SLIT3, MIR876, IL1RAPL2, USH2A, PHTF2, SIGLEC1, TMEM108, MEIS1, PRKCE, EN1, DIRAS2, MAF, SSH2, PDCD5, IWS1, SNX16, CACNA1I, SETX, RPL34, SPP2, ZRANB2, PIK3R3, PRRG1,
TACC1, PHKA2, SNRPF, RPUSD3, CPNE4, PPP1R14C, ECHDC3, PCDH18, ANTXR2, F9, AANAT, ROPN1B, COX16, ARL4A, SLC26A11, SLC39A11, LRRC8D, PRKCB, GRIA3, CXCL16, SNX18, NDFIP2, VAPB, ERG, IQSEC1,
SACK1B, CCDC59, CNTNAP4, RNF157, RIPK3, THSD7B, PCSK1, TRAPPC2, TRAPPC3, CALM2, FGG, ZMAT4, SPCS3, LRRC1, NUMBL, SENP2, MMAB, SORT1, PLXNA1, RIMS3, SIK3, SLC3A1, NPTX2, PHACTR1, RUNX3,
DOK6, MC3R, RAB2A, HDHD2, PJA2, LY96, AFF3, PTP4A2, CDS2, MAGEB4, SLC9A4, ZZZ3, PCMTD1, ZFP64, SRI, ARID1A, VAV2, TMEM135, SCN10A, ALPP, MAX, MIR148A, BMP8A, DLK1, UNC5D,
COL11A1, ZKSCAN2, ELK4, FLRT2, RFK, LIG4, COG6, PDGFD, RBM12B, RBBP7, IGSF10, PIK3C3, TCP11, MAGEB2, SUSD5, PTPRA, ALG2, FRMD4A, ARRDC4, HTR2C, UBR7, ZBTB5, HDGFL1, SPRYD3, MIR302B,
PVALB, FOSL2, CNIH4, ZDHHC20, ASRGL1, NUF2, FBXL4, BACH1, ESRRG, HSPB1, MCTP2, SCGB1A1, KLHL17, CUL1, SYNE2, KCTD12, FSD1L, ZIC1, CTDSPL, MLLT3, ACTN4, AJAP1, RBMS3, HNRNPA0, DPY19L2P1,
ANKHD1, KCNJ15, APBA2, KBTBD8, SPAG16, FRMPD4, MKX, KCNA1, TMEM38B, EFNB2, CDH20, PTPRT, LRP1, ASPH, DMGDH, C1GALT1, ESD, TUBA1A, NCALD, CYP7B1, NUCKS1, MKI67, MANBA, SHQ1, KLF4,
WDR64, SFRP2, PHTF1, COX10, PTPN3
